Gene list: site of DNA damage (GO:0090734)
Species: Caenorhabditis elegans
Database: WormEnrichr library GO Cellular Component GeneRIF Predicted zscore
Set type: genes predicted for the term from their co-expression with genes already linked to it

Genes (200):
asfl-1 fbxa-206 shq-1 htp-2 cyb-2.2 T13F2.6 F07H5.10 sun-1 gln-6 mop-25.3 ZK616.5 T10B11.8 fem-3 Y14H12B.2 B0001.8 F52C6.3 alg-5 snpc-1.2 C13F10.6 H04D03.2 T28D9.4 asps-1 ZC53.1 mut-7 rga-3
ztf-23 Y42H9B.3 msh-2 wdr-83 bath-30 D2005.7 F41G3.6 snpc-4 pgs-1 D2030.8 uri-1 otub-4 pos-1 egc-2 zim-2 F52C6.2 bath-41 meg-2 F46B6.5 C30G12.6 mina-1 polq-1 pash-1 wee-1.3 vps-39
F56F11.4 rcor-1 D1007.8 cpb-3 W02D9.4 pid-1 rad-54.L nyn-1 exo-1 tbp-1 ztf-8 F59A3.2 C16C8.16 bath-2 gei-14 tdpt-1 htp-3 F48A11.4 F55A11.4 C16C8.12 Y50D4C.6 heri-1 rpap-2 deps-1 Y73B6BL.23
jhdm-1 prom-1 gld-3 wdr-4 set-22 C55B7.11 ythc-2 ari-1.4 Y50D4A.1 cas-2 dnj-26 gras-1 hrpk-2 cdc-25.1 K07A1.17 C50B6.3 C13G5.2 W03C9.2 ego-1 sna-2 smc-5 F56C9.3 zif-1 Y57A10A.8 dvc-1
hop-1 oops-1 slfl-3 lotr-1 Y57A10A.5 hal-2 C28A5.1 R119.1 puf-6 B0001.2 T24D1.2 spn-4 rtel-1 har-2 R144.10 inx-14 ccm-3 C28C12.12 usp-46 dsb-2 set-5 C27H6.9 F57C9.4 nse-4 fsn-1
taf-11.3 mbtr-1 gly-14 fbxa-215 hil-4 eco-1 smgl-2 Y47G6A.25 swah-1 dscc-1 spat-1 W05F2.6 F26F4.5 C48B4.9 mex-6 ztf-1 msh-5 F55A11.8 mei-1 rpb-3 Y18D10A.11 gon-4 F26A1.1 zim-3 glh-3
B0511.19 F59A3.12 smc-6 rmh-1 act-2 sand-1 fbxc-47 mre-11 bath-29 K05C4.7 B0261.7 tsp-12 mip-1 hpr-17 trmt-10C.1 npp-18 daf-18 cyb-2.1 Y57A10A.3 T26A5.2 brf-1 syp-5 herd-1 nse-1 ints-7
smrc-1 plk-1 Y52E8A.2 eri-1 aptf-3 madf-6 C08F8.3 orc-4 rad-51 got-2.1 lin-54 pssy-2 nyn-2 Y37E11AL.3 him-3 him-18 ccch-3 mip-2 set-24 nth-1 F55H2.7 ctnb-1 Y54G2A.12 pph-4.2 rfc-3
